Organism: Pseudomonas aeruginosa PAO1
Source: Gene Ontology annotations
Aspect: molecular function
Evidence codes: IBA biological aspect of ancestor

Genes annotated directly (1):
- truA: enables, IBA

Further genes annotated to more specific terms (3):
truB, PA3626, rluA

GO term: tRNA pseudouridine synthase activity
Catalysis of the reaction: tRNA uridine = tRNA pseudouridine. Conversion of uridine in a tRNA molecule to pseudouridine by rotation of the C1'-N-1 glycosidic bond of uridine in RNA to a C1'-C5.
Identifier: GO:0106029
Synonyms: transfer ribonucleate pseudouridine synthetase activity; transfer RNA pseudouridine synthetase activity; tRNA-pseudouridine synthase activity; tRNA-uridine isomerase activity; tRNA-uridine uracilmutase activity
Parent terms: is a pseudouridine synthase activity; is a catalytic activity, acting on a tRNA
Child terms with annotated genes: tRNA pseudouridine(38-40) synthase activity (1); tRNA pseudouridine(55) synthase activity (1); tRNA pseudouridine(13) synthase activity (1); tRNA pseudouridine(32) synthase activity (1)
